Organism: Homo sapiens
Source: miEAA, miRTarBase mature

microRNAs (4):
- hsa-miR-26b-5p
- hsa-miR-192-5p
- hsa-miR-26a-5p
- hsa-miR-18a-5p

microRNA set: SASS6
